Coxsackievirus A13 vp1
Homo sapiens, Enrichr library Virus-Host PPI P-HIPSTer 2020

Set type: human proteins that interact, or are predicted to interact, with a virus or viral protein
Resource: http://phipster.org/

Genes (39):
APP, ARHGEF4, ATM, ATP1B1, B2M, BAG3, BRCA1, CD4, CD55, CD8A, CSNK2A1, DIAPH1, ELAVL1, EP300, EZR, FASLG, FMNL1, FN1, GRB2, ICAM1, KIR3DS1, LILRB1, LILRB2, NPM1, PFAS,
SFN, SRC, SRPK2, STAT1, STAT3, UBC, VARS1, VCAM1, YWHAB, YWHAE, YWHAG, YWHAH, YWHAQ, YWHAZ
